Disease: Acute Erythroleukemia
Species: Rattus norvegicus
Database: Rat Genome Database disease ontology annotations
Identifier: DOID:9000647
Synonyms: Acute erythroleukemia - M6a subtype; Acute erythroleukemia - M6b subtype; Acute myeloid leukemia FAB-M6
Parent terms: is a erythroleukemia
Evidence codes: ISO sequence orthology

Genes annotated directly (9):
- Ddx41 (DEAD-box helicase 41): ISO from CTD PMID:30926971
- Flt3 (Fms related receptor tyrosine kinase 3): ISO from CTD PMID:30926971
- Gfi1b (growth factor independent 1B transcriptional repressor): ISO PMID:17156408
- Hoxb9 (homeo box B9): ISO from CTD PMID:30926971
- Kmt2a (lysine methyltransferase 2A): ISO from CTD PMID:30926971
- Npm1 (nucleophosmin 1): ISO from CTD PMID:30926971
- Nup98 (nucleoporin 98 and 96 precursor): ISO from CTD PMID:30926971
- Rb1 (RB transcriptional corepressor 1): ISO from CTD PMID:30926971
- Tp53 (tumor protein p53): ISO from CTD PMID:30926971
